Organism: Rattus norvegicus
Source: Alliance of Genome Resources disease annotations
Evidence codes: IEA electronic annotation

Associated genes (1):
- Rgs9bp (regulator of G protein signaling 9 binding protein): implicated via orthology, IEA based on RGS9BP (Hsa)

Disease: bradyopsia 2
A braydopsia that has material basis in homozygous mutation in the RGS9BP gene on chromosome 19q13.
Identifier: DOID:0070364
Synonyms: PERRS2; prolonged electroretinal response suppression-2; RGS9BP-RELATED DISORDERS
Parent terms: is a bradyopsia
